# Taurine and hypotaurine metabolism

Organism: Danio rerio
Source: FishEnrichr library KEGG 2019
Set type: genes taking part in a curated pathway

Genes (14):
adob cdo1 csad gad1a gad1b gad2 gad3 ggt1a ggt1b ggt1l2.2 ggt5a ggt5b ggt6 ggt7
